GO term: positive chemotaxis
Species: Canis lupus familiaris
Database: Gene Ontology annotations
Description: The directed movement of a motile cell or organism towards a higher concentration of a chemical.
Identifier: GO:0050918
Synonyms: chemoattraction
Parent terms: is a chemotaxis
Child terms with annotated genes: chemoattraction of axon (1)
Aspect: biological process
Evidence codes: IBA biological aspect of ancestor; IEA electronic annotation; ISS sequence or structural similarity

Genes annotated directly (4):
- CCL3 (chemokine (C-C motif) ligand 3): involved in, ISS
- FGF10 (fibroblast growth factor 10): involved in, IBA; IEA
- LGALS3 (galectin 3): involved in, IBA; IEA
- MET (MET proto-oncogene, receptor tyrosine kinase): involved in, IEA; ISS

Genes annotated directly: involved in, IEA (26):
- A0A8I3S210
- A0A8I3S2K6
- ALKBH1 (alkB homolog 1, histone H2A dioxygenase)
- ANGPT1 (angiopoietin 1)
- BMP4 (bone morphogenetic protein 4)
- CBD103 (beta-defensin 103)
- COLEC10 (collectin subfamily member 10)
- CORO1A (coronin 1A)
- CXCL10 (C-X-C motif chemokine ligand 10)
- CXCL17 (C-X-C motif chemokine ligand 17)
- DEFB109B (defensin beta 109B)
- DEFB110 (defensin beta 110)
- DEFB114 (defensin beta 114)
- DEFB4A (defensin, beta 4A)
- HGF (hepatocyte growth factor)
- HMGB2 (high mobility group box 2)
- LOC119879418 (beta-defensin 107A-like)
- MIF (macrophage migration inhibitory factor)
- NTF3 (neurotrophin 3)
- PGF (placental growth factor)
- PTPRJ (protein tyrosine phosphatase receptor type J)
- SCG2 (secretogranin II)
- VEGFA (vascular endothelial growth factor A)
- VEGFB (vascular endothelial growth factor B)
- VEGFC (vascular endothelial growth factor C)
- VEGFD (vascular endothelial growth factor D)

Further genes annotated to more specific terms (1):
- WNT5A (Wnt family member 5A)
